Organism: Homo sapiens
Source: ScType database
Tissue: Lung

Expressed markers (25):
ABCG1, CCL3, CD36, CLEC7A, CSF2RB, CXCL2, G0S2, GAL, GDA, GNGT2, GPNMB, IL18, IL1B, ITGAX, KLHDC4, MARCO, MCEMP1, MPP1, MRC1, OLR1, PLET1, S100A4, TLR2, TNFAIP2, TRIM25

Cell type: Alveolar macrophages, Lung
